Organism: Homo sapiens
Source: Rat Genome Database disease ontology annotations
Evidence codes: EXP inferred from experiment; IAGP association of genotype and phenotype

Genes annotated directly (1):
- PRPS1 (phosphoribosyl pyrophosphate synthetase 1): EXP from CTD; IAGP from ClinVar; IAGP from OMIM; 3 more

Disease: phosphoribosylpyrophosphate synthetase superactivity
An inherited metabolic disorder characterized by increased synthesis of phosphoribosylpyrophosphate resulting in increased production of uric acid and purine that has material basis in X-linked recessive inheritance of mutations in PRPS1 on Xq22.3 that result in increased activity of the gene. The mild form of the disease has late-juvenile or early adult onset while the more severe form has infantile or early-childhood onset.
Identifier: DOID:0111260
Synonyms: gout, PRPS-related; PRPP synthetase superactivity; PRPS1 superactivity
Parent terms: is a X-linked recessive disease; is a purine-pyrimidine metabolic disorder
